Organism: Danio rerio
Source: ZFIN single-gene phenotypes, by affected structure or process
Aspect: biological process

Genes whose perturbation gives this phenotype (3):
- emx2 (empty spiracles homeobox 2): (disrupted) emx2<idc5/idc5>; vo8Tg ZDB-PUB-210101-10
- itga8 (integrin subunit alpha 8): (decreased process quality) WT + MO1-itga8 + MO2-itga8 ZDB-PUB-171103-15
- pcdh15a (protocadherin-related 15a): (decreased process quality) pcdh15a<tc256e/tc256e> ZDB-PUB-171103-15; (decreased process quality) WT + MO1-pcdh15a ZDB-PUB-171103-15; (decreased process quality) pcdh15a<th263b/th263b> ZDB-PUB-171103-15

Further genes annotated to more specific terms (1):
- insm1a (INSM transcriptional repressor 1a)

Phenotype: neuromast hair cell morphogenesis
The change in form (cell shape and size) that occurs when a neuromast hair cell progresses from its initial formation to its mature state. A neuromast hair cell is a hair cell that acts as a sensory receptor of the neuromast; it is morphologically polarized as a result of the relative position of the single kinocilium and the clusters of stereocilia on its apical surface.
Identifier: GO:0035678
Parent terms: is a cell morphogenesis involved in neuron differentiation; part of neuromast hair cell development
Child terms with annotated genes: posterior lateral line neuromast hair cell morphogenesis (1)
